Organism: Homo sapiens
Source: Harmonizome dataset GO Biological Process Annotations 2023
Set type: biological process
Association: gene-biological process associations from curated gene annotations
Measurement: association by literature curation

Genes (11):
BLM, DNA2, ERCC1, EXO1, NBN, SLX1A, SLX4, SMARCAL1, TERF1, WRN, XRCC3

Gene list: telomere maintenance via telomere trimming
Link: http://amigo.geneontology.org/amigo/term/GO_0090737
